N-terminal peptidyl-glutamine acetylation
Xenopus laevis, Gene Ontology annotations

The acetylation of a glutamine residue in protein to form the N5-methyl-L-glutamine derivative. The occurrence of this modification has not been confirmed. Its annotation in sequence databases is either due to the misidentification of 2-pyrrolidone-5-carboxylic acid, or to inappropriate homolog comparisons when proteolytic modification is more probable.

Identifier: GO:0017192
Parent terms: is a N-terminal protein amino acid acetylation
Aspect: biological process
Evidence codes: ISS sequence or structural similarity

Genes annotated directly (1):
- naa20.S (N(alpha)-acetyltransferase 20, NatB catalytic subunit S homeolog): acts upstream of or within, ISS
